Organism: Mus musculus
Source: MSigDB 2026.2.Mm, Mammalian Phenotype Ontology

Members (14):
- Anks6 (ankyrin repeat and sterile alpha motif domain containing 6)
- B9d2 (B9 protein domain 2)
- Cfap53 (cilia and flagella associated protein 53)
- Cfc1 (cryptic, EGF-CFC family member 1)
- Chtop (chromatin target of PRMT1)
- Dnah5 (dynein, axonemal, heavy chain 5)
- Ift88 (intraflagellar transport 88)
- Megf8 (multiple EGF-like-domains 8)
- Ntf3 (neurotrophin 3)
- Pdgfra (platelet derived growth factor receptor, alpha polypeptide)
- Pdzk1 (PDZ domain containing 1)
- Pitx2 (paired-like homeodomain transcription factor 2)
- Rpgrip1l (Rpgrip1-like)
- Slc20a2 (solute carrier family 20, member 2)

Set: MP_ANOMALOUS_PULMONARY_VENOUS_CONNECTION
abnormal development and attachment of the four pulmonary veins that normally attach to the left atrium of the heart, resulting in either partial or complete anomalous drainage back into the systemic venous circulation via an anomalous connection to the right atrium, the superior or inferior vena cava, the innominate vein, the coronary sinus or the left subclavian artery
Exact source: MP:0010440
